# plasma lipoprotein particle clearance

Organism: Canis lupus familiaris
Source: Gene Ontology annotations
Aspect: biological process
Evidence codes: IBA biological aspect of ancestor; IEA electronic annotation

The process in which a lipoprotein particle is removed from the blood via receptor-mediated endocytosis and its constituent parts degraded.

Genes annotated directly (3):
- MSR1 (macrophage scavenger receptor 1): involved in, IBA; IEA
- SCARB1 (scavenger receptor class B member 1): involved in, IEA
- CD36 (CD36 molecule): involved in, IEA

Further genes annotated to more specific terms (11):
- APOA2 (apolipoprotein A2)
- APOA5 (apolipoprotein A5)
- APOB (apolipoprotein B)
- APOC1 (apolipoprotein C1)
- APOC2 (apolipoprotein C2)
- APOE (apolipoprotein E)
- APOM (apolipoprotein M)
- DGAT2 (diacylglycerol O-acyltransferase 2)
- EHD1 (EH domain containing 1)
- LDLRAP1 (low density lipoprotein receptor adaptor protein 1)
- VLDLR (very low density lipoprotein receptor)

Identifier: GO:0034381
Synonyms: lipoprotein particle clearance
Parent terms: is a multicellular organismal process; part of regulation of plasma lipoprotein particle levels
Child terms with annotated genes: low-density lipoprotein particle clearance (5); high-density lipoprotein particle clearance (4); very-low-density lipoprotein particle clearance (4); triglyceride-rich lipoprotein particle clearance (2); oxidised low-density lipoprotein particle clearance (1)
